Organism: Drosophila melanogaster
Source: GTRD 18.06
Method: at least one ChIP-seq meta-cluster of the factor in the promoter, -1000 to +100 bp from the transcription start site

Bound genes (649):
140up, AANATL7, aay, Ac78C, Act5C, Adck1, Aef1, alc, Alg3, Alh, amon, AP-1sigma, aph-1, APP-BP1, Aptx, aralar1, Argk1, Arl1, Art3, ASPP, asRNA:CR43257, asRNA:CR44031, asRNA:CR44429, asRNA:CR44512, asRNA:CR45682,
asRNA:CR45873, asRNA:CR45928, asRNA:CR45999, asRNA:CR46005, Atat, Atf3, Atpalpha, barc, bark, bbg, bbx, bcd, Bdp1, ben, bgcn, blw, Boot, bowl, brat, Brf, brm, brwl, Btk, Bulli, bun,
bves, C1GalTA, cact, CAH3, CBP, Cdc16, Cds, CenG1A, CG10098, CG10147, CG10165, CG10338, CG10383, CG10413, CG10467, CG10479, CG10555, CG10660, CG10898, CG1105, CG11089, CG11151, CG11247, CG11267, CG11309,
CG11357, CG1142, CG11723, CG11857, CG12194, CG12299, CG12316, CG12643, CG1275, CG12935, CG13016, CG13018, CG13126, CG13390, CG13501, CG1354, CG13896, CG13921, CG14100, CG14207, CG14434, CG14610, CG14762, CG14965, CG14968,
CG15390, CG15747, CG15771, CG1607, CG1635, CG17260, CG17271, CG17294, CG17646, CG17726, CG17778, CG1785, CG17896, CG1792, CG1812, CG1827, CG18428, CG18549, CG18622, CG1888, CG1907, CG1965, CG2004, CG2246, CG2258,
CG2608, CG2656, CG2698, CG2930, CG2993, CG3009, CG3032, CG3104, CG31145, CG31174, CG31381, CG31431, CG31510, CG31789, CG31808, CG31886, CG32022, CG32115, CG32176, CG32243, CG32767, CG32982, CG33116, CG33169, CG33170,
CG3358, CG34056, CG34126, CG34195, CG34231, CG3437, CG3552, CG3609, CG3744, CG41099, CG42260, CG42268, CG42353, CG42613, CG42671, CG4297, CG43293, CG43658, CG43736, CG44286, CG4496, CG4497, CG45064, CG45065, CG4586,
CG4593, CG46311, CG4709, CG4743, CG4766, CG4829, CG5098, CG5131, CG5254, CG5335, CG5541, CG5611, CG5757, CG5805, CG5910, CG5953, CG6195, CG6204, CG6345, CG6415, CG6511, CG6565, CG6833, CG6966, CG7071,
CG7099, CG7183, CG7379, CG7601, CG7632, CG7639, CG7656, CG7668, CG7694, CG7737, CG7841, CG7943, CG7988, CG8034, CG8036, CG8079, CG8142, CG8188, CG8306, CG8320, CG8353, CG8360, CG8372, CG8419, CG8490,
CG8788, CG8892, CG9004, CG9147, CG9328, CG9399, CG9471, CG9522, chb, Chchd2, chif, CHMP2B, chn, Chro, CIA30, Ciao1, CkIalpha, cnn, Cnx99A, Coq4, Coq7, corolla, cpo, CR15345, crp,
Cyp310a1, Cyp6u1, Cyt-c1L, D19B, dco, deltaCOP, Dh31-R, Dic1, didum, DIP2, dnc, Doa, Dp1, dpa, Dpit47, dpr14, ds, Dsp1, dup, Dus2, Dys, Dysb, E(bx), E23, ed,
eEF1gamma, eIF1, eIF2Bbeta, eIF4EHP, eIF6, elav, Elp5, Elp6, EMC6, Eno, Ent2, Ercc1, Ets96B, FBgn0026370, FBgn0028336, FBgn0036999, FBgn0037010, FBgn0259700, FBgn0259704, FBgn0259705, FBgn0265180, FBgn0265191, Fbw5, Fbxl4, Fem-1,
Fer1HCH, Fer2LCH, Fhos, Fkbp14, for, fray, frc, FucTB, fws, Gapdh2, gce, GCS2beta, GILT2, gish, GluProRS, Golgin97, Gprk2, gro, Gs2, GstE13, Gycbeta100B, hdm, Hem, HemK2, Hexo2,
HmgZ, Hmt4-20, Hpf1, HPS1, Hr96, Hrd3, hry, Hs2st, Hsp27, Hsp83, htk, Idh3g, IleRS, imd, Ing5, Ino80, InR, Ip6k, Irbp18, ITP, jar, jigr1, JMJD6, Kah, Kank,
Karl, Keap1, Kmn2, l(1)G0320, l(2)gd1, l(3)L1231, Lamtor3, LanB2, larp, Lectin-galC1, lin-52, Lk6, Lmpt, lncRNA:CR31044, lncRNA:CR31840, lncRNA:CR32660, lncRNA:CR34335, lncRNA:CR42794, lncRNA:CR43144, lncRNA:CR43287, lncRNA:CR43399, lncRNA:CR43626, lncRNA:CR43716, lncRNA:CR43963, lncRNA:CR44149,
lncRNA:CR44222, lncRNA:CR44339, lncRNA:CR44366, lncRNA:CR44498, lncRNA:CR44619, lncRNA:CR44651, lncRNA:CR44723, lncRNA:CR44759, lncRNA:CR44810, lncRNA:CR44867, lncRNA:CR44966, lncRNA:CR44994, lncRNA:CR45277, lncRNA:CR45345, lncRNA:CR45541, lncRNA:CR45595, lncRNA:CR45643, lncRNA:CR45668, lncRNA:CR45906, lncRNA:flam, loj, lolal, Lon, Mad, magu,
Mal-A5, mars, mdy, MED15, MFS10, MFS18, MICAL-like, mir-282, mir-34, mir-375, mir-4981, Mkk4, mlt, Mnat9, Moe, Mon1, moody, Mpc1, Mppe, mrj, mRpL23, mRpL41, mRpS10, mRpS2, mRpS23,
mrt, msi, Msp300, mtd, mthl14, mthl5, Mtl, mts, mtSSB, Mur2B, Muted, MYPT-75D, NaCP60E, ND-24, ND-ASHI, nebu, Nelf-E, Nepl19, Nepl20, NFAT, NimC4, ninaG, nkd, NLaz, Ns2,
Nuak, Nubp2, Nup37, nxf4, Oatp30B, Obp99b, orb, org-1, osp, OtopLa, out, P5CDh1, Pal1, PAN3, papi, PAPLA1, par-6, Pax, Pdrg1, pds5, PDZ-GEF, Pex11ab, ph-p, phr6-4, Phyhd1,
pico, PIG-F, PIG-Q, pigs, pkaap, PlexA, PNPase, Polr2B, Polr2F, Polr2H, PolZ2, POSH, prage, pre-mod(mdg4)-AB, pre-mod(mdg4)-AD, pre-mod(mdg4)-AE, pre-mod(mdg4)-C, pre-mod(mdg4)-E, pre-mod(mdg4)-U, pre-mod(mdg4)-V, pre-mod(mdg4)-W, pre-mod(mdg4)-X, pre-mod(mdg4)-Y, Ptpmeg2, PTPMT1,
px, RabGGTa, Rack1, RanGAP, RapGAP1, RasGAP1, Rbsn-5, rdgC, Rdh1, rdx, Reck, ReepA, Reg-5, Regnase-1, regucalcin, Reph, Reps, REPTOR, RhoGAP19D, RhoGAP71E, Ripalpha, RluA-1, RnrS, row, RpL11,
RpL14, RpL22, RpL23A, RpL24, RpL27, RpL28, RpL32, RpL37A, RpL41, RpL7, RpS15Aa, RpS20, RpS21, RpS27, RpS28b, RpS3A, RpS4, RpS5a, Rrp40, Rtf1, Rtnl1, sbb, scaRNA:MeU5-C46, scat, sdk,
sds22, sea, SerRS, Setd3, sff, sgg, sgll, Shc, shep, shop, Sk2, SkpA, SLC5A11, SLIRP2, sls, slv, SMC2, SMC6, Smg5, Smyd3, Snapin, snoRNA:Me28S-A982a, snoRNA:Me28S-G3255a, snoRNA:Or-aca5, snoRNA:Or-CD11a,
snoRNA:Or-CD11b, snoRNA:Or-CD11c, snoRNA:Psi18S-1295, snoRNA:Psi18S-1347a, snoRNA:Psi28S-2444, snoRNA:Psi28S-2562, snoRNA:Psi28S-2949, snoRNA:Psi28S-3327a, snoRNA:U49:66Da, snoRNA:U49:66Db, snRNA:U6:96Ac, Snx21, Sox14, sp3, spi, spidey, spri, Sptr, Sptz, Src64B, SrpRbeta, Sry-delta, Ssl1, Stt3A, sut1,
Svil, swa, Syx4, Tak1, tank, Tbcd, Tcs5, Ten-a, Tim17b1, Tina-1, tmod, Tnpo-SR, Tob, Toll-7, Top1, Tpr2, Tpst, TRAM, Trmt6, tRNA:His-GTG-1-2, tRNA:His-GTG-1-3, tRNA:Ile-AAT-1-9, tRNA:Tyr-GTA-1-7, tRNA:Tyr-GTA-1-8, Trp1,
Trpm, Tsp42Eg, Tsp5D, TTLL5, tutl, U2af50, Uba2, Ucp4A, Ufsp1, Ugalt, Uhg4, unc-5, vari, Vha16-5, vig2, wac, wrd, X11L, yin, Ykt6, yps, Z600, zf30C, ZnT63C

Factor: CG5245 (uncharacterized protein)
